Organism: Homo sapiens
Source: Harmonizome dataset WikiPathways Pathways
Set type: pathway

Genes (8):
ABCB1, ABCC2, ABCC3, CYP2D6, CYP3A4, SLCO1B1, UGT1A1, UGT2B7

Gene set: Codeine and Morphine Metabolism(Homo sapiens)
Link: http://www.wikipathways.org/instance/WP1604_r74317
